Disease: primary biliary cholangitis
Species: Mus musculus
Database: Alliance of Genome Resources disease annotations
Description: A liver cirrhosis characterized by chronic and slow progressive destruction of intrahepatic bile ducts.
Identifier: DOID:12236
Synonyms: biliary cirrhosis; biliary liver cirrhosis; cholestatic cirrhosis; chronic nonsuppurative destructive cholangitis; obstructive liver cirrhosis; PBC
Parent terms: is a autoimmune disease of gastrointestinal tract; is a intrahepatic cholestasis; is a liver cirrhosis; is a primary immunodeficiency disease
Evidence codes: IEA electronic annotation; TAS traceable author statement

Associated genes (81):
- Mas1 (MAS1 proto-oncogene, G protein-coupled receptor): marker via orthology, IEA based on Mas1 (Rno)
- Rock2 (Rho-associated coiled-coil containing protein kinase 2): marker via orthology, IEA based on Rock2 (Rno)
- Il1b (interleukin 1 beta): marker via orthology, IEA based on IL1B (Hsa)
- Col1a1 (collagen, type I, alpha 1): marker via orthology, IEA based on Col1a1 (Rno)
- Alppl2 (alkaline phosphatase, placental-like 2): implicated via orthology, IEA based on PHO8 (Sce)
- Aqp4 (aquaporin 4): marker via orthology, IEA based on Aqp4 (Rno)
- Ace2 (angiotensin converting enzyme 2): marker via orthology, IEA based on Ace2 (Rno)
- Pde5a (phosphodiesterase 5A, cGMP-specific): implicated via orthology, IEA based on Pde5a (Rno)
- Ctla4 (cytotoxic T-lymphocyte-associated protein 4): implicated via orthology, IEA based on CTLA4 (Hsa)
- Icam1 (intercellular adhesion molecule 1): marker via orthology, IEA based on ICAM1 (Hsa)
- Krt18 (keratin 18): marker via orthology, IEA based on KRT18 (Hsa)
- Hhip (Hedgehog-interacting protein): marker via orthology, IEA based on Hhip (Rno)
- Akp3 (alkaline phosphatase 3, intestine, not Mn requiring): implicated via orthology, IEA based on PHO8 (Sce)
- Jak2 (Janus kinase 2): implicated via orthology, IEA based on Jak2 (Rno)
- Sod2 (superoxide dismutase 2, mitochondrial): marker via orthology, IEA based on SOD2 (Hsa)
- Lep (leptin): marker via orthology, IEA based on LEP (Hsa)
- Cd14 (CD14 antigen): marker via orthology, IEA based on CD14 (Hsa)
- Ifng (interferon gamma): marker via orthology, IEA based on IFNG (Hsa)
- Hamp (hepcidin antimicrobial peptide): marker via orthology, IEA based on HAMP (Hsa), Hamp (Rno)
- Dnase1 (deoxyribonuclease I): marker via orthology, IEA based on DNASE1 (Hsa)
- Tlr9 (toll-like receptor 9): marker via orthology, IEA based on TLR9 (Hsa)
- Vdr (vitamin D (1,25-dihydroxyvitamin D3) receptor): implicated via orthology, IEA based on VDR (Hsa)
- Gch1 (GTP cyclohydrolase 1): marker via orthology, IEA based on Gch1 (Rno)
- Mmp2 (matrix metallopeptidase 2): marker via orthology, IEA based on Mmp2 (Rno)
- Il10 (interleukin 10): marker via orthology, IEA based on IL10 (Hsa)
- Vegfa (vascular endothelial growth factor A): marker via orthology, IEA based on VEGFA (Hsa), Vegfa (Rno)
- Lbr (lamin B receptor): implicated via orthology, IEA based on LBR (Hsa)
- Stat4 (signal transducer and activator of transcription 4): implicated via orthology, IEA based on STAT4 (Hsa)
- Nos3 (nitric oxide synthase 3, endothelial cell): marker via orthology, IEA based on Nos3 (Rno)
- Rela (Rela proto-oncogene, NFKB subunit): marker via orthology, IEA based on RELA (Hsa)
- Ca2 (carbonic anhydrase 2): implicated via orthology, IEA based on CA2 (Hsa)
- Ace (angiotensin I converting enzyme): marker via orthology, IEA based on Ace (Rno)
- Nr1h4 (nuclear receptor subfamily 1, group H, member 4): marker via orthology, IEA based on NR1H4 (Hsa)
- Il4 (interleukin 4): marker via orthology, IEA based on Il4 (Rno)
- H2-Aa (histocompatibility 2, class II antigen A, alpha): implicated via orthology, IEA based on HLA-DQA1 (Hsa)
- Il10ra (interleukin 10 receptor, alpha): marker via orthology, IEA based on Il10ra (Rno)
- Lepr (leptin receptor): marker via orthology, IEA based on LEPR (Hsa)
- Cpeb1 (cytoplasmic polyadenylation element binding protein 1): marker via orthology, IEA based on Cpeb1 (Rno)
- Msn (moesin): implicated via orthology, IEA based on Msn (Rno)
- Mmp13 (matrix metallopeptidase 13): marker via orthology, IEA based on Mmp13 (Rno)
- Muc2 (mucin 2): marker via orthology, IEA based on MUC2 (Hsa)
- Hamp2 (hepcidin antimicrobial peptide 2): marker via orthology, IEA based on HAMP (Hsa), Hamp (Rno)
- Tnf (tumor necrosis factor): marker via orthology, IEA based on TNF (Hsa)
- Nr3c1 (nuclear receptor subfamily 3, group C, member 1): marker via orthology, IEA based on NR3C1 (Hsa)
- Nos2 (nitric oxide synthase 2, inducible): marker via orthology, IEA based on Nos2 (Rno)
- Slco1c1 (solute carrier organic anion transporter family, member 1c1): marker via orthology, IEA based on Slco1c1 (Rno)
- Cdkn1a (cyclin dependent kinase inhibitor 1A): marker via orthology, IEA based on CDKN1A (Hsa)
- Abcc2 (ATP-binding cassette, sub-family C member 2): marker via orthology, IEA based on Abcc2 (Rno)
- Cenpb (centromere protein B): implicated via orthology, IEA based on CENPB (Hsa)
- Ren2 (renin 2 tandem duplication of Ren1): marker via orthology, IEA based on Ren (Rno)
- Ccl5 (C-C motif chemokine ligand 5): marker via orthology, IEA based on CCL5 (Hsa)
- Agt (angiotensinogen): marker via orthology, IEA based on Agt (Rno)
- Nup62 (nucleoporin 62): implicated via orthology, IEA based on NUP62 (Hsa)
- Il12rb1 (interleukin 12 receptor, beta 1): marker via orthology, IEA based on IL12RB1 (Hsa), Il12rb1 (Rno)
- Mir223 (microRNA 223): marker via orthology, IEA based on MIR223 (Hsa)
- Ccn2 (cellular communication network factor 2): marker via orthology, IEA based on Ccn2 (Rno)
- Ca1 (carbonic anhydrase 1): implicated via orthology, IEA based on CA1 (Hsa)
- Mmp9 (matrix metallopeptidase 9): marker via orthology, IEA based on Mmp9 (Rno)
- Mmp3 (matrix metallopeptidase 3): marker via orthology, IEA based on Mmp3 (Rno)
- Alpl (alkaline phosphatase, liver/bone/kidney): implicated via orthology, IEA based on PHO8 (Sce)
- Abcb4 (ATP-binding cassette, sub-family B member 4): implicated via orthology, IEA based on ABCB4 (Hsa)
- Ppargc1a (peroxisome proliferative activated receptor, gamma, coactivator 1 alpha): marker via orthology, IEA based on Ppargc1a (Rno)
- Utp4 (UTP4 small subunit processome component): implicated via orthology, IEA based on UTP4 (Hsa)
- Ren1 (renin 1 structural): marker via orthology, IEA based on Ren (Rno)
- Abca1 (ATP-binding cassette, sub-family A member 1): marker via orthology, IEA based on ABCA1 (Hsa)
- Cpeb4 (cytoplasmic polyadenylation element binding protein 4): marker via orthology, IEA based on CPEB4 (Hsa)
- Il6 (interleukin 6): marker via orthology, IEA based on IL6 (Hsa)
- Sell (selectin, lymphocyte): marker via orthology, IEA based on SELL (Hsa)
- Hmox1 (heme oxygenase 1): marker via orthology, IEA based on Hmox1 (Rno)
- Zc3h12a (zinc finger CCCH type containing 12A): implicated, TAS (Zc3h12a<tm1c(EUCOMM)Hmgu>) PMID:33513427
- Dag1 (dystroglycan 1): marker via orthology, IEA based on Dag1 (Rno)
- Rps6kb1 (ribosomal protein S6 kinase B1): marker via orthology, IEA based on Rps6kb1 (Rno)
- Slco1a1 (solute carrier organic anion transporter family, member 1a1): marker via orthology, IEA based on Slco1a1 (Rno)
- Cd68 (CD68 antigen): marker via orthology, IEA based on CD68 (Hsa)
- Map3k14 (mitogen-activated protein kinase kinase kinase 14): implicated, TAS (Map3k14<aly>) PMID:9620319
- Il12a (interleukin 12a): implicated via orthology, IEA based on IL12A (Hsa)
- Fas (Fas cell surface death receptor): marker via orthology, IEA based on FAS (Hsa)
- Alpi (alkaline phosphatase, intestinal): implicated via orthology, IEA based on PHO8 (Sce)
- Rhoa (ras homolog family member A): marker via orthology, IEA based on Rhoa (Rno)
- Entpd2 (ectonucleoside triphosphate diphosphohydrolase 2): marker via orthology, IEA based on ENTPD2 (Hsa)
- Foxp3 (forkhead box P3): marker via orthology, IEA based on FOXP3 (Hsa)
